UBL3 (Homo sapiens): relations recorded in curated interaction databases

UBL3 interacts with APP (BioGRID) [PMID 21832049]; CCR1 (BioGRID) [PMID 33961781]; CCT4 (BioGRID) [PMID 35411049]; CLASRP (BioGRID) [PMID 35411049]; DPYSL2 (BioGRID) [PMID 35411049]; EDAR (BioGRID) [PMID 33961781]; ELAVL1 (BioGRID) [PMID 19322201]; ESR2 (BioGRID) [PMID 29509190]; GNL3L (BioGRID) [PMID 35411049]; GORASP2 (IntAct/BioGRID) [PMID 32296183]; HDAC1 (BioGRID) [PMID 35411049]; HDAC7 (IntAct/BioGRID) [PMID 32296183]; HEXB (IntAct) [PMID 32814053]; HNRNPUL2 (BioGRID) [PMID 35411049]; LMNB1 (BioGRID) [PMID 35411049]; M1AP (IntAct/BioGRID) [PMID 32296183]; MAX (BIND) [PMID 12808131]; MYC (BIND) [PMID 12808131]; NUSAP1 (BioGRID) [PMID 35411049]; OR2A4 (BioGRID) [PMID 33961781]; PCP4 (BioGRID) [PMID 33961781]; PDE6D (BioGRID) [PMID 33961781]; PDIA6 (BioGRID) [PMID 35411049]; PSAP (BioGRID) [PMID 35411049]; RAB43 (BioGRID) [PMID 35411049].
UBL3 interacts with RBFOX1 (IntAct/BioGRID) [PMID 32296183]; RCCD1 (BioGRID) [PMID 33961781]; RNF126 (BioGRID) [PMID 32296183]; SP110 (BioGRID) [PMID 35411049]; TAX1BP3 (BioGRID) [PMID 33961781]; TCEAL1 (BioGRID) [PMID 33961781]; TCP1 (BioGRID) [PMID 35411049]; TTR (IntAct) [PMID 32814053]; UTP18 (BioGRID) [PMID 35411049]; VASP (BioGRID) [PMID 35411049].